# Decreased plasma free carnitine

Organism: Homo sapiens
Source: Human Phenotype Ontology gene annotations

A decreased concentration of free (unbound) carnitine in the blood.

Genes with this phenotype in their diseases (3):
- CPT2 (carnitine palmitoyltransferase 2): carnitine palmitoyl transferase II deficiency, neonatal form (OMIM:608836, 1/1); Carnitine palmitoyl transferase II deficiency, severe infantile form (ORPHA:228305, frequent); Carnitine palmitoyl transferase II deficiency, neonatal form (ORPHA:228308, very frequent)
- NADK2 (NAD kinase 2, mitochondrial): progressive encephalopathy with leukodystrophy due to DECR deficiency (OMIM:616034, 1/1)
- SCO1 (synthesis of cytochrome C oxidase 1): mitochondrial complex IV deficiency, nuclear type 4 (OMIM:619048, 1/1)

Identifier: HP:0008315
Parent terms: is a Decreased circulating carnitine concentration
